Organism: Homo sapiens
Source: ChEA3 tissue library, osteoblast
Content: genes co-expressed with the factor in samples of this tissue

Co-expressed genes (300):
OR5B1P, EIF4EBP2P2, UBL5P2, CYCSP4, RP11-536C10.17, RP11-435I10.5, RP11-6J24.3, AC020550.7, RP3-341D10.1, PRLH, RPS3AP30, AC105402.2, PRAMEF34P, MTCO3P12, RP11-271K11.1, GGT4P, NDUFB10P1, RP1-90J20.10, RP11-344N17.11, RP11-781M16.1, RP11-815D16.1, TSPY12P, TRIM60P19, HMGB1P36, RP11-415K20.1,
RP1-53C18.3, AC004074.4, EIF4A1P3, RP11-435O11.5, RP11-96C23.12, RPS27P27, MTND3P16, CARS1P2, GOT2P1, TUBB1P1, TRBV5-4, RP4-717I23.2, DLEC1P1, TAAR1, BNIP3P20, RP11-166N6.1, OR1R1, LA16C-60G3.8, RP11-739N20.3, TRIM49C, DNM1P24, KRT18P49, RPS27P22, AC079834.1, RPL22P18,
OR51I1, ATP5PBP2, RP11-217F16.1, RP11-131M6.3, ATP5MC1P5, FAAH, AC005102.1, RP11-799D4.1, H3P44, RPS3AP23, PGAM4P1, OR51B4, AC109815.2, LSM3P3, RPS7P2, SPACA1, RP11-758B24.1, RP5-967N21.2, BNIP3P24, RP11-179H18.8, RPS15AP27, AC021876.4, RP11-702F3.2, RP11-356M20.2, HMGN2P16,
RHOXF1P3, MBD3L2, AKIRIN1P2, MTND4P34, RP11-41L14.1, SETD6P1, NACAP8, TBC1D3G, PATE3, NXT1P1, RP5-1052M9.1, MKRN6P, RP11-161N3.3, RP5-1073F15.1, RP11-65B7.2, UGT1A4, WFDC10A, AGR3, CTD-2265D6.2, OR7E155P, CAPNS1P1, RPS3AP41, NBPF21P, SF3A3P2, GPR119,
RORB, RPL21P126, CTD-2562G15.2, ADAMTS7P3, RP4-725K1.1, RP1-15D7.1, MTCO1P46, RP11-115L11.1, YAP1P2, RPL23AP91, RPSAP2, SLC8A2, VN1R13P, MYH2, AC074338.4, RNF7P1, AC091180.1, RP11-747H12.7, IFNA4, AC093063.2, GS1-124K5.7, RP11-861E21.3, RP1-134O19.3, PTP4A1P7, RPL23AP80,
AC005740.3, CHGA, RP11-146F11.3, HBB, RGS21, THAP12P8, RP11-126M14.1, SSU72L2, TPM3P2, RP11-473O4.1, CTD-2158P22.4, UBE2CP4, ALS2CL, RP3-388M5.8, CRYBB3, RP5-867C24.1, RPS4XP19, RP11-389O22.4, DHX9P1, RP11-432M8.11, CICP23, NEB, AC006499.5, MARK2P9, RP5-966M1.7,
BMS1P19, GLB1L2, CCDC17, RP11-219I21.1, AGAP14P, RPEL1, RBMY2FP, SSX4, SSX4B, RP11-429A20.2, RANP1, TPTE2, RP11-307E17.11, LRRC2, PRELID3BP10, FCGR1CP, MTCYBP4, CADM1, RP11-995C19.2, NME8, CTD-2313D3.1, B4GALNT3, NPPA, RPL39P18, AC092610.12,
RP11-471B18.1, TMEM178B, GPR148, KLKB1, RP1-142O9.2, NDFIP1P1, TRIM49, FRG2EP, RP5-837M10.1, RP11-798G7.4, RPL37P15, TBC1D3C, RP1-144C9.2, MEAF6P1, FOXI1, RP13-766D20.1, RP11-463C14.1, RP13-104F24.1, RP13-210D15.4, AC006115.6, AC006130.4, AC010525.5, AC079781.7, AC092421.1, ATP5MC1P7,
B3GNT2P1, CTB-10G5.1, CTC-575C13.4, CYCSP48, DEFB131A, FKBP4P7, HMGB1P48, IGKV2-28, IGLC6, FAM30C, LARP7P1, MTND3P1, PRDX3P3, PRY, RIOK3P1, RP1-152L7.9, RP11-12A20.11, RP11-178A10.3, RP11-1H8.6, RP11-256G5.1, RP11-265G8.3, RP11-311H10.7, RP11-312B18.1, RP11-32B5.2, RP11-357E16.1,
RP11-403B2.3, RP11-726G23.11, RPL17P11, RPL23AP10, SLC9A3P1, TBXT, UBE2Q2P8, UGT2A3P7, ABC13-48559800H2.2, HNRNPCL2, THAP12P1, AC006499.2, KB-1582A10.1, RP11-317G22.2, PAGE5, DUXAP4, AC000078.5, ST13P10, RP1-261G23.4, OR2S2, AC015977.5, AP000860.2, PDLIM1P3, POLR3GP2, RP11-479A21.1,
LTF, RPSAP60, AC005758.1, CTB-147N14.4, ACTG1P4, RP11-598O8.1, RP11-775B15.3, GARIN1A, LLNLF-18A12.1, ASMT, NBPF8, RPL23AP70, EP400P1, MYL12BP3, ALDH3B2, FCF1P4, RP11-748L13.7, LDHAP1, RP11-19P22.10, VN1R93P, MIX23P3, RP3-486D24.1, GS1-531I17.2, ARHGEF16, GABRR3,
RTEL1-TNFRSF6B, RP11-12D5.5, RP11-927P21.12, NTNG2, SPX, AC011753.6, RP4-595K12.2, LINC03041, SCN11A, RP11-655M14.14, NUDT19P3, UNC13A, DDTL, SIRT7, RP13-383K5.4, S100A1, RP11-290L1.4, CAVIN4, SLC6A3, RP11-177A2.5, ZACN, RP13-104F24.3, CTLA4, KLC1, RP11-77P16.1

Transcription factor: FOXD4L6 (forkhead box D4 like 6)
